# SOLIMASTAT

Organism: Homo sapiens
Source: Probes & Drugs

Targets (5):
- MMP7 (matrix metallopeptidase 7): inhibitor; biochemical pActivity 8.3
- MMP1 (matrix metallopeptidase 1): inhibitor; biochemical pActivity 8.0
- MMP9 (matrix metallopeptidase 9): biochemical pActivity 7.16
- MMP3 (matrix metallopeptidase 3): biochemical pActivity 7.52
- MMP2 (matrix metallopeptidase 2): inhibitor; biochemical pActivity 7.1
